Set: abnormal xenobiotic induced morbidity/mortality
Species: Mus musculus (genes given as human orthologs)
Database: Harmonizome dataset MPO Gene-Phenotype Associations
Description: any anomaly in induction of a diseased state or death caused by a foreign compound (Mammalian Phenotype Ontology, MP_0009765)
Link: http://www.informatics.jax.org/searches/Phat.cgi?id=MP:0009765
Set type: phenotype
Association: gene-phenotype associations from phenotyping studies of knockout mice
Measurement: association by various assays depending on phenotype

Genes (135):
BCHE, UIMC1, GSTA3, ZNF148, MUS81, KCNK2, NPAS4, MUC2, OPRM1, IL6ST, DCLRE1A, DNASE1, FCER1G, HGFAC, IL12B, ATF6, DOCK2, FPR2, PARG, VASN, CPA3, TSLP, CNR1, HTR7, MIR144,
NFE2L2, RASSF5, BRCA1, SLC5A7, NPY1R, KLK8, AHR, MST1R, FCMR, ACHE, IL23A, DUSP1, TP53, MBTPS1, PGLYRP4, FAIM, RYR1, TNFRSF1A, IGHG1, TPMT, MIR451A, TP53INP1, ACE, RAD54B, PGLYRP3,
IRF1, ALS2, IL12A, SKIL, NOD2, PTGS1, CLEC4D, GNAZ, ERCC1, PGLYRP1, CYP1A1, PELI1, A4GALT, HP, YIPF6, FYN, SLCO1B3, BLMH, SDC4, IL33, PLCL1, FFAR2, SIRT2, IL27RA, IP6K2,
ABCC1, PTGS2, GCLM, CREB3L3, LTB, MMP9, PGLYRP2, HTR2C, TNFRSF14, PPARG, CACNA1A, CAT, HTT, B3GNT6, MAP3K8, UTRN, NRG1, LAT2, SLC4A1, NPY2R, PCSK1, IVNS1ABP, SOSTDC1, RGS4, GLP2R,
GNAI2, ADH5, TIGAR, SOD1, SRXN1, CDKN1A, IFNG, DRD2, SOCS1, APOD, KIT, ANXA1, CCL13, MMP7, GRM7, RHBDD3, APBA3, INSR, DRD1, VDR, ABCB6, MECOM, PNPLA6, ING4, FAH,
RAD54L, CYP2E1, CLEC4M, CLEC4E, FOXO3, JAM2, CRLF2, NLRP6, FADS1, CASP4
